Organism: Xenopus laevis
Source: Alliance of Genome Resources disease annotations
Evidence codes: IEA electronic annotation

Associated genes (2):
- psen1.L (presenilin 1 L homeolog): implicated via orthology, IEA based on PSEN1 (Hsa)
- psen1.S (presenilin 1 S homeolog): implicated via orthology, IEA based on PSEN1 (Hsa)

Disease: dilated cardiomyopathy 1U
A dilated cardiomyopathy that has material basis in mutation in the PSEN1 gene on chromosome 14q24.3.
Identifier: DOID:0110455
Synonyms: CMD1U
Parent terms: is a autosomal dominant disease; is a dilated cardiomyopathy
